Term: digenic disease
Species: Homo sapiens
Database: DISEASES (Jensen lab), knowledge channel; confidence from 1 to 5
Description: A polygenic disease that is characterized by expression of a phenotype that requires the presence of pathogenic variants in two different genes.
Identifier: DOID:0080578
Parent terms: is a polygenic disease
Child terms with annotated genes: proteasome-associated autoinflammatory syndrome 1 (1); primary pulmonary hypertension (10); dyskeratosis congenita (15); acrocallosal syndrome (2)

Genes annotated directly: confidence 5, MedlinePlus (15):
ACVRL1, BMPR1B, BMPR2, CAV1, CBLN2, CTC1, EIF2AK4, ENG, GLI3, KCNA5, KCNK3, KIF7, PSMB8, SMAD9, TERC

Genes annotated directly: confidence 4, UniProtKB-KW (6):
- ABCB6 (ATP binding cassette subfamily B member 6 (LAN blood group))
- ACD (ACD shelterin complex subunit and telomerase recruitment factor)
- DCLRE1B (DNA cross-link repair 1B)
- ENOSF1 (enolase superfamily member 1)
- PARN (poly(A)-specific ribonuclease)
- TYMS (thymidylate synthetase)

Genes annotated directly: confidence 5, MedlinePlus | confidence 4, UniProtKB-KW (7):
NHP2, TINF2, NOP10, DKC1, TERT, WRAP53, RTEL1
